EP400 (E1A binding protein p400) (part 4 of 5)
Homo sapiens, GTRD 20.06

Method: at least one ChIP-seq meta-cluster of the factor in the promoter, -1000 to +100 bp from the transcription start site

Bound genes, continued:
MIR4441, MIR4449, MIR4453HG, MIR4458HG, MIR4466, MIR4470, MIR4474, MIR4479, MIR4482, MIR4491, MIR4500HG, MIR4512, MIR4515, MIR4519, MIR4520-2, MIR4521, MIR4522, MIR4536-1, MIR4638, MIR4659B, MIR4664, MIR4674, MIR4697HG, MIR4701, MIR4710,
MIR4716, MIR4726, MIR4727, MIR4733, MIR4733HG, MIR4734, MIR4754, MIR4755, MIR4757, MIR4760, MIR4767, MIR493, MIR496, MIR4999, MIR5091, MIR5188, MIR521-1, MIR541, MIR548AL, MIR548AS, MIR548AW, MIR567, MIR5695, MIR5696, MIR5708,
MIR6075, MIR6080, MIR6089, MIR616, MIR618, MIR647, MIR6508, MIR6512, MIR6753, MIR6781, MIR6790, MIR6815, MIR6821, MIR6833, MIR6853, MIR6892, MIR7155, MIR759, MIR760, MIR762HG, MIR7845, MIR7848, MIR9-3HG, MIR933, MIR941-1,
MIR941-2, MIR941-3, MIR941-4, MIR941-5, MIR99AHG, MIRLET7I, MIRLET7IHG, MIS12, MIS18A, MIS18BP1, MISFA, MISO1, MISP, MISP3, MITD1, MITF, MIX23, MKI67, MKKS, MKLN1, MKLN1-AS, MKNK1, MKNK2, MKRN1, MKRN2,
MKRN3, MLEC, MLF1, MLF1-DT, MLF2, MLH1, MLH3, MLIP-IT1, MLLT1, MLLT10, MLLT3, MLLT6, MLPH, MLST8, MLX, MLXIP, MLXIPL, MLYCD, MMAB, MMACHC, MMADHC, MMD, MME, MMGT1, MMP11,
MMP16, MMP23B, MMP25, MMP26, MMRN1, MMRN2, MMS19, MMS22L, MMUT, MNAT1, MND1, MNMIP1, MNS1, MNT, MNX1, MNX1-AS2, MOAP1, MOB1A, MOB1B, MOB3A, MOB3B, MOB4, MOCS2, MOCS2-DT, MOCS3,
MOGS, MOK, MON1A, MON1B, MON2, MORC2, MORC2-AS1, MORC3, MORC4, MORF4L1, MORF4L1P4, MORF4L2, MORN1, MORN3, MOSMO, MOSPD1, MOSPD2, MOSPD3, MOV10, MOV10L1, MPC1, MPC2, MPDU1, MPDU1-AS1, MPDZ,
MPG, MPHOSPH10, MPHOSPH6, MPHOSPH8, MPHOSPH9, MPI, MPLKIP, MPND, MPP1, MPPE1, MPPED2, MPRIP, MPST, MPV17, MPV17L2, MPZL1, MPZL3, MRC2, MREG, MRFAP1, MRFAP1L1, MRFAP1L2, MRGBP, MRGPRE, MRGPRG-AS1,
MRI1, MRM1, MRM2, MRM3, MRNIP, MRNIP-DT, MROH1, MROH8, MRPL1, MRPL10, MRPL11, MRPL12, MRPL13, MRPL14, MRPL15, MRPL16, MRPL17, MRPL18, MRPL19, MRPL2, MRPL20, MRPL20-AS1, MRPL21, MRPL22, MRPL24,
MRPL27, MRPL28, MRPL3, MRPL30, MRPL32, MRPL33, MRPL34, MRPL35, MRPL36, MRPL37, MRPL38, MRPL39, MRPL4, MRPL40, MRPL41, MRPL42, MRPL43, MRPL44, MRPL45, MRPL46, MRPL47, MRPL48, MRPL49, MRPL51, MRPL52,
MRPL53, MRPL54, MRPL55, MRPL57, MRPL58, MRPL9, MRPS10, MRPS11, MRPS12, MRPS14, MRPS15, MRPS16, MRPS17, MRPS18A, MRPS18B, MRPS18C, MRPS2, MRPS21, MRPS22, MRPS23, MRPS24, MRPS25, MRPS26, MRPS27, MRPS28,
MRPS30, MRPS30-DT, MRPS31, MRPS31P5, MRPS33, MRPS34, MRPS35, MRPS5, MRPS6, MRPS7, MRPS9, MRPS9-AS1, MRRF, MRS2, MRTFA, MRTFB, MRTO4, MS4A6A, MSANTD2, MSANTD2-AS1, MSANTD3, MSANTD4, MSH2, MSH3, MSH5,
MSH5-SAPCD1, MSH6, MSI1, MSI2, MSL1, MSL2, MSL3, MSLNL, MSMO1, MSMP, MSRB1, MST1, MSTO1, MT1F, MT1X, MT2A, MT3, MTA2, MTA3, MTAP, MTBP, MTCH1, MTCH2, MTCL1, MTCL2,
MTCL3, MTCO2P1, MTCP1, MTDH, MTERF1, MTERF2, MTERF3, MTERF4, MTF1, MTF2, MTFP1, MTFR1L, MTFR2, MTG1, MTG2, MTHFD1, MTHFD1L, MTHFD2, MTHFD2L, MTHFR, MTHFS, MTHFSD, MTIF2, MTIF3, MTLN,
MTM1, MTMR12, MTMR14, MTMR2, MTMR3, MTMR4, MTMR7, MTMR9, MTMR9LP, MTNAP1, MTND2P25, MTND3P5, MTND4LP22, MTO1, MTOR, MTPAP, MTPN, MTR, MTRES1, MTREX, MTRF1, MTRF1L, MTRFR, MTRR, MTSS1,
MTSS2, MTTP, MTURN, MTUS1, MTX1, MTX2, MTX3, MUC1, MUC4, MUL1, MUS81, MUTYH, MVB12A, MVD, MVK, MXD1, MXD3, MXD4, MXI1, MXRA7, MXRA8, MYB, MYBBP1A, MYBL1, MYBL2,
MYC, MYCBP2, MYCBP2-AS1, MYCL, MYCL-AS1, MYCN, MYCNOS, MYDGF, MYEF2, MYEOV, MYG1, MYH10, MYH14, MYH7B, MYH9, MYH9-DT, MYL12-AS1, MYL12A, MYL12B, MYL5, MYL6, MYL6B, MYL6B-AS1, MYLIP, MYLK,
MYLK2, MYMX, MYNN, MYO10, MYO15A, MYO15B, MYO18A, MYO19, MYO1B, MYO1B-AS1, MYO1C, MYO1D, MYO1E, MYO5A, MYO5C, MYO6, MYO7B, MYO9A, MYO9B, MYPOP, MYSM1, MYT1, MYT1L, MZF1, MZT1,
MZT2A, MZT2B, N4BP1, N4BP2, N4BP2L2, NAA10, NAA15, NAA16, NAA20, NAA25, NAA30, NAA35, NAA38, NAA50, NAA50P2, NAA60, NAALADL2, NAB1, NAB2, NABP1, NABP2, NACA, NACC2, NADK, NADK2,
NAE1, NAF1, NAGK, NAGLU, NAGPA, NAGS, NAIF1, NALF2, NALT1, NAMPT, NAMPT-AS1, NANOS1, NANOS3, NANP, NANS, NAP1L1, NAP1L3, NAP1L4, NAPA, NAPB, NAPEPLD, NAPG, NARF, NARF-AS2, NARS1,
NARS2, NAT10, NAT14, NAT16, NAT9, NATD1, NAV1, NAV2, NAV2-AS4, NAXD, NAXE, NBAS, NBDY, NBEA, NBEAL1, NBEAL2, NBN, NBPF11, NBPF12, NBPF25P, NBPF3, NBPF9, NBR1, NBR2, NCAM1,
NCAM1-AS2, NCAPD2, NCAPD3, NCAPG, NCAPH, NCAPH2, NCBP1, NCBP2, NCBP2AS2, NCBP3, NCDN, NCK1, NCK1-DT, NCK2, NCKAP1, NCKAP5L, NCKIPSD, NCLN, NCMAP, NCOA1, NCOA2, NCOA3, NCOA4, NCOA5, NCOA6,
NCOA7, NCOR1, NCOR2, NCSTN, NDC1, NDC80, NDE1, NDEL1, NDOR1, NDRG1, NDRG3, NDRG4, NDST1, NDST2, NDST3, NDUFA1, NDUFA10, NDUFA11, NDUFA12, NDUFA13, NDUFA2, NDUFA3, NDUFA5, NDUFA6, NDUFA6-DT,
NDUFA7, NDUFA9, NDUFAB1, NDUFAF1, NDUFAF2, NDUFAF3, NDUFAF4, NDUFAF5, NDUFAF6, NDUFAF7, NDUFB1, NDUFB10, NDUFB11, NDUFB2, NDUFB2-AS1, NDUFB3, NDUFB5, NDUFB6, NDUFB7, NDUFB9, NDUFC1, NDUFC2, NDUFC2-KCTD14, NDUFS1, NDUFS2,
NDUFS3, NDUFS5, NDUFS6, NDUFS7, NDUFS8, NDUFV1, NDUFV1-DT, NDUFV2, NDUFV3, NEAT1, NEBL, NECAB1, NECAB3, NECAP1, NECAP2, NECTIN1, NEDD1, NEDD4, NEDD8, NEDD8-MDP1, NEFH, NEFL, NEFM, NEGR1, NEIL1,
NEIL3, NEK11, NEK2, NEK2-DT, NEK3, NEK4, NEK5, NEK6, NEK7, NEK8, NEK9, NELFA, NELFB, NELFCD, NELFE, NELL2, NEMF, NEMP1, NEMP2, NEMP2-DT, NEO1, NEPRO-AS1, NETO1, NETO2, NEU1,
NEU3, NEURL1, NEURL1B, NEURL2, NEURL4, NEUROD1, NEUROD2, NEUROD6, NEUROG2-AS1, NF1, NF2, NFASC, NFAT5, NFATC2IP, NFATC3, NFATC4, NFE2L1, NFE2L2, NFE2L3, NFE4, NFIA, NFIA-AS1, NFIB, NFIB-AS1, NFIC,
NFIL3, NFIX, NFKB1, NFKB2, NFKBIA, NFKBID, NFKBIE, NFKBIL1, NFKBIZ, NFS1, NFU1, NFX1, NFXL1, NFYA, NFYB, NFYC, NGDN, NGLY1, NGRN, NHEJ1, NHLH1, NHLRC1, NHLRC2, NHLRC3, NHP2,
NHS, NHSL1, NHSL3, NIBAN2, NIBAN3, NICN1, NICOL1, NIF3L1, NIFK, NIFK-AS1, NIM1K, NIN, NINJ1, NINJ2-AS1, NINL, NIP7, NIPA1, NIPA2, NIPAL2, NIPAL3, NIPAL4, NIPBL, NIPSNAP1, NISCH, NIT1,
NKAIN1, NKAIN2, NKAIN4, NKAP, NKAPD1, NKD2, NKILA, NKIRAS1, NKIRAS2, NKRF, NKTR, NKX3-2, NKX6-1, NKX6-3, NLE1, NLGN1, NLGN2, NLGN4Y, NLK, NLN, NLRP1, NLRP10, NLRP12, NLRP14, NLRP2,
NLRP3, NLRP7, NLRX1, NMD3, NME1, NME1-NME2, NME2, NME3, NME4, NME6, NME7, NMNAT1, NMNAT3, NMRAL1, NMRK1, NMRK2, NMT1, NMT2, NNMT, NNT, NOA1, NOAZFP, NOB1, NOC2L, NOC3L,
NOC4L, NOCT, NOD1, NOL10, NOL11, NOL12, NOL3, NOL4, NOL4L, NOL6, NOL7, NOL8, NOL9, NOLC1, NOM1, NOMO2, NONO, NOP10, NOP14, NOP16, NOP2, NOP53, NOP56, NOP58, NOP9,
NOPCHAP1, NORAD, NOS1AP, NOSIP, NOTCH1, NOTCH2P1, NOTUM, NOVA1, NOVA1-DT, NOXA1, NOXO1, NPAS1, NPAS4, NPAT, NPC1, NPDC1, NPEPPS, NPHP1, NPHP3, NPHP3-ACAD11, NPHP4, NPHS1, NPIPB2, NPL, NPLOC4,
NPM1, NPM2, NPM3, NPNT, NPPA, NPPA-AS1, NPPC, NPR2, NPRL2, NPRL3, NPTN, NPW, NQO2, NR1D1, NR1D2, NR1H2, NR1H3, NR1I2, NR2C1, NR2C2, NR2C2AP, NR2F6, NR3C1, NR3C2, NR4A1,
NR4A2, NR4A3, NR6A1, NRARP, NRAS, NRAV, NRBF2, NRBP1, NRBP2, NRCAM, NRDC, NRDE2, NREP, NRF1, NRG1, NRG3, NRIP1, NRIP2, NRIP3, NRM, NRN1, NRN1L, NRP1, NRSN2, NRSN2-AS1,
NRXN1, NRXN1-DT, NRXN2, NRXN3, NSA2, NSD2, NSD3, NSDHL, NSFL1C, NSL1, NSMAF, NSMCE1, NSMCE1-DT, NSMCE2, NSMCE3, NSMCE4A, NSMF, NSRP1, NSUN2, NSUN3, NSUN4, NSUN5, NSUN5P2, NSUN6, NSUN7,
NT5C, NT5C3A, NT5C3B, NT5DC2, NT5DC3, NT5M, NTAN1, NTAQ1, NTHL1, NTMT1, NTN4, NTPCR, NTRK1, NUAK2, NUB1, NUBP1, NUBP2, NUBPL, NUCB1, NUCB2, NUCKS1, NUCLEOLIN, NUDC, NUDCD1, NUDCD2,
NUDCD3, NUDT1, NUDT10, NUDT11, NUDT13, NUDT14, NUDT16L1, NUDT17, NUDT18, NUDT19, NUDT2, NUDT22, NUDT3, NUDT4, NUDT5, NUDT6, NUDT7, NUDT9, NUF2, NUFIP1, NUFIP2, NUMA1, NUMA1-AS1, NUMBL, NUP107,
NUP133, NUP153, NUP155, NUP160, NUP188, NUP205, NUP210, NUP214, NUP35, NUP37, NUP42, NUP43, NUP54, NUP58, NUP62, NUP85, NUP88, NUP93, NUP93-DT, NUP98, NUS1, NUSAP1, NUTF2, NUTM1, NVL,
NXF1, NXN, NXPE3, NXPH1, NXPH4, NXT1, NXT2, NYAP2, OARD1, OAS3, OAT, OAZ1, OAZ2, OAZ3, OBI1, OBSCN, OBSL1, OC90, OCA2, OCEL1, OCIAD1, OCIAD2, OCLN, ODAD1, ODAD3,
ODAD4, ODC1, ODF2L, ODR4, OFD1, OGA, OGDH, OGFOD1, OGFOD2, OGFOD3, OGFR, OGG1, OGT, OIP5, OIP5-AS1, OLA1, OLFM1, OLFM2, OLFML2B, OMA1, ONECUT1, ONECUT2, OPA1, OPA3, OPHN1,
OPLAH, OPN3, OPRL1, OR1E2, OR2AT2P, OR4C10P, OR5H6, OR5M5P, OR6P1, OR7A5, OR9M1P, ORAI1, ORAI2, ORC1, ORC2, ORC3, ORC4, ORC5, ORC6, ORMDL1, ORMDL2, ORMDL3, OS9, OSBP2, OSBPL10,
OSBPL11, OSBPL1A, OSBPL3, OSBPL6, OSBPL7, OSBPL8, OSBPL9, OSCAR, OSCP1, OSER1, OSER1-DT, OSGEP, OSGEPL1, OSGEPL1-AS1, OSGIN1, OSGIN2, OST4, OSTC, OSTCP2, OSTF1, OTOP2, OTUB1, OTUB2, OTUD1, OTUD3,
OTUD4, OTUD5, OTUD6B, OTUD6B-AS1, OTUD7A, OTUD7B, OTX1, OVOS2P, OXA1L, OXA1L-DT, OXLD1, OXNAD1, OXR1, OXSM, OXSR1, P2RX4, P2RX6, P2RY6, P3H1, P3H3, P3H4, P4HA1, P4HA2, P4HB, P4HTM,
PA2G4, PAAF1, PABIR1, PABPC1, PABPC1L, PABPC4, PABPC4L, PABPC5-AS1, PABPN1, PACRG, PACRGL, PACS1, PACS2, PACSIN1, PACSIN2, PADI2, PAFAH1B1, PAFAH1B2, PAFAH1B3, PAFAH2, PAGR1, PAIP1, PAIP2, PAK1, PAK1IP1,
PAK2, PAK4, PAK6-AS1, PALB2, PALLD, PALM2, PALMD, PAM, PAM16, PAN2, PAN3, PANK1, PANK1-AS1, PANK2, PANK3, PANO1, PANX1, PAOX, PAPOLA, PAPOLG, PAPSS1, PAQR4, PAQR8, PAQR9, PAQR9-AS1,
PARAIL, PARD3, PARD6B, PARD6G, PARG, PARGP1, PARK7, PARL, PARN, PARP1, PARP10, PARP11, PARP12, PARP16, PARP2, PARP3, PARP4, PARP6, PARP9, PARPBP, PARS2, PARVB, PASK, PATJ, PATL1,
PATL1-DT, PATL2, PATZ1, PAWR, PAX1, PAX6, PAX8, PAX8-AS1, PAX9, PAXBP1, PAXBP1-AS1, PBDC1, PBK, PBLD, PBRM1, PBX1, PBX2, PBX3, PC, PCAT7, PCBD1, PCBD2, PCBP1, PCBP1-AS1, PCBP2,
PCBP4, PCCB, PCDH10, PCDH10-DT, PCDH11X, PCDH18, PCDH7, PCDH8, PCDH9, PCDHA10, PCDHA13, PCDHA5, PCDHAC1, PCDHB2, PCDHGC3, PCDHGC4, PCED1A, PCED1B, PCF11, PCGF1, PCGF2, PCGF3, PCGF3-AS1, PCGF5, PCGF6,
PCID2, PCIF1, PCK2, PCLAF, PCLO, PCM1, PCMT1, PCMTD1, PCMTD2, PCNA, PCNP, PCNT, PCNX2, PCNX4, PCNX4-DT, PCOLCE, PCOLCE-AS1, PCSK1, PCSK2, PCSK4, PCSK6, PCSK7, PCSK9, PCTP, PCYOX1,
PCYOX1L, PCYT1A, PCYT2, PDAP1, PDCD10, PDCD11, PDCD2, PDCD2L, PDCD5, PDCD6, PDCD6IP, PDCD7, PDCL, PDCL3, PDE11A, PDE2A, PDE2A-AS1, PDE3A, PDE3B, PDE4A, PDE4C, PDE4DIP, PDE5A, PDE6B, PDE6C,
PDE6D, PDE7A, PDE8A, PDE9A, PDF, PDGFA, PDGFD, PDHA1, PDHB, PDHX, PDIA3, PDIA4, PDIA5, PDIA6, PDIK1L, PDK1, PDK2, PDK3, PDLIM3, PDLIM5, PDP1, PDPK1, PDPR, PDPR2P, PDRG1,
PDS5A, PDS5B, PDSS1, PDSS2, PDXDC1, PDXDC2P, PDXDC2P-NPIPB14P, PDXK, PDXP, PDXP-DT, PDZD11, PDZD2, PDZD4, PDZD7, PDZD8, PEAK1, PEDS1, PEDS1-UBE2V1, PEF1, PEG10, PEG3, PELI1, PELI3, PELP1, PELP1-DT,
PEMT, PEPD, PER1, PER2, PER3, PES1, PET100, PET117, PEX1, PEX10, PEX11B, PEX11G, PEX12, PEX13, PEX14, PEX16, PEX19, PEX2, PEX26, PEX3, PEX39, PEX5, PEX5L, PEX6, PEX7,
PFAS, PFDN2, PFDN4, PFDN5, PFDN6, PFKFB2, PFKFB3, PFKFB3-AS1, PFKFB4, PFKM, PFKP, PFN1, PFN2, PFN4, PGAM1, PGAM5, PGAP1, PGAP2, PGAP3, PGAP4, PGAP6, PGBD1, PGBD2, PGBD4, PGBD5,
PGD, PGGT1B, PGK1, PGLS, PGLS-DT, PGM1, PGM2, PGM2L1, PGM3, PGP, PGPEP1, PGRMC2, PGS1, PHACTR2, PHACTR4, PHAF1, PHB1, PHB2, PHC1, PHC2, PHC3, PHF1, PHF10, PHF12, PHF13,
PHF14, PHF19, PHF20, PHF20L1, PHF21A, PHF21B, PHF23, PHF3, PHF5A, PHF6, PHF7, PHF8, PHGDH, PHIP, PHKA1, PHKB, PHKG2, PHLDA1, PHLDA1-AS1, PHLDA3, PHLDB1, PHLDB2, PHLDB3, PHLPP1, PHLPP2,
PHOSPHO2, PHPT1, PHRF1, PHTF1, PHTF2, PHYH, PHYHD1, PHYHIPL, PHYKPL, PI4K2B, PI4KA, PI4KB, PIAS1, PIAS2, PIAS3, PIAS4, PIBF1, PICALM, PICART1, PICK1, PIDD1, PIERCE1, PIERCE2, PIEZO1, PIEZO1-AS1,
PIF1, PIGA, PIGB, PIGBOS1, PIGC, PIGG, PIGH, PIGK, PIGL, PIGM, PIGN, PIGO, PIGO-AS1, PIGP, PIGQ, PIGT, PIGU, PIGV, PIGW, PIGX, PIGY, PIGZ, PIH1D1, PIH1D2, PIK3AP1,
PIK3C2B, PIK3C3, PIK3CA, PIK3CA-DT, PIK3CB, PIK3IP1, PIK3R1, PIK3R2, PIK3R3, PIK3R4, PIKFYVE, PILRA, PIM1, PIM3, PIMREG, PIN1, PIN1-DT, PIN4, PINLYP, PINX1, PIP4K2B, PIP4K2C, PIP4P1, PIP4P2, PIP5KL1,
PIPOX, PIR, PISD, PITHD1, PITPNA, PITPNA-AS1, PITPNB, PITPNM1, PITPNM2, PITRM1, PITX1, PITX1-AS1, PITX2, PITX3, PIWIL4, PIWIL4-AS1, PJA1, PJA2, PJVK, PKD1, PKD1L2, PKD1P6, PKD2, PKD2L2, PKHD1L1,
PKIA, PKIB, PKM, PKMYT1, PKN1, PKN2, PKN3, PKNOX1, PKP2, PKP3, PKP4, PLA2G12A, PLA2G15, PLA2G4A, PLA2G4E, PLA2G6, PLAA, PLAAT1, PLAC8, PLAG1, PLAGL2, PLAUR, PLBD1, PLBD2, PLCB2,
PLCB4, PLCD1, PLCD3, PLCE1, PLCG1-AS1, PLCL2, PLCXD1, PLCXD2, PLD2, PLD3, PLD5, PLD6, PLEC, PLEKHA1, PLEKHA2, PLEKHA3, PLEKHA5, PLEKHA6, PLEKHA7, PLEKHA8, PLEKHA8P1, PLEKHB1, PLEKHF1, PLEKHF2, PLEKHG2,
PLEKHG4, PLEKHG4B, PLEKHG5, PLEKHH1, PLEKHH2, PLEKHH3, PLEKHJ1, PLEKHM1, PLEKHM1P1, PLEKHM3, PLEKHO1, PLGRKT, PLIN2, PLK1, PLK3, PLK4, PLLP, PLOD1, PLOD2, PLOD3, PLP2, PLPBP, PLPP1, PLPP4, PLPP5,
PLPP6, PLPPR1, PLPPR4, PLRG1, PLS1, PLSCR1, PLSCR2, PLSCR3, PLXDC1, PLXNB1, PLXNB2, PLXNB3, PM20D2, PMAIP1, PMEPA1, PMF1, PMF1-BGLAP, PMM1, PMPCA, PMPCB, PMS1, PMS2, PMS2CL, PMS2P4, PMVK,
PNISR, PNKD, PNKP, PNMA8A, PNMT, PNN, PNO1, PNP, PNPLA2, PNPLA3, PNPLA4, PNPLA6, PNPLA7, PNPLA8, PNPO, PNPT1, PNRC1, PNRC1-DT, PNRC2, POC1A, POC1B-GALNT4, POC5, PODXL, POFUT1, POFUT2,
POFUT3, POGK, POGLUT1, POGLUT2, POGZ, POLA1, POLA2, POLB, POLD1, POLD2, POLD3, POLD4, POLDIP2, POLDIP3, POLE, POLE2, POLE3, POLE4, POLG, POLG-DT, POLG2, POLH, POLI, POLK, POLL,
POLM, POLN, POLQ, POLR1A, POLR1B, POLR1C, POLR1E, POLR1F, POLR1G, POLR1H, POLR1HASP, POLR2B, POLR2C, POLR2D, POLR2E, POLR2F, POLR2G, POLR2H, POLR2I, POLR2J2, POLR2J2-UPK3BL1, POLR2J3-UPK3BL2, POLR2J4, POLR2K, POLR2L,
POLR2M, POLR3A, POLR3B, POLR3C, POLR3D, POLR3E, POLR3F, POLR3G, POLR3GL, POLR3H, POLRMT, POM121, POM121C, POMP, POMT2, POMZP3, POP1, POP4, POP5, POP7, POR, PORCN, PORCN-DT, POSTN, POT1,
POU2AF3, POU2F1, POU2F2, POU3F1, POU3F2, POU4F1, POU4F3, POU6F1, PPA1, PPA2, PPAN, PPAN-P2RY11, PPARA, PPARD, PPARGC1B, PPAT, PPCDC, PPDPF, PPEF1, PPFIA1, PPFIA2, PPFIA3, PPFIA4, PPFIBP1, PPHLN1,
PPIA, PPIB, PPIC, PPID, PPIE, PPIEL, PPIF, PPIG, PPIH, PPIL2, PPIL3, PPIL4, PPIL6, PPIP5K2, PPL, PPM1A, PPM1B, PPM1D, PPM1E, PPM1F, PPM1G, PPM1H, PPM1K, PPM1K-DT, PPM1L,
PPM1N, PPME1, PPOX, PPP1CA, PPP1CB, PPP1CC, PPP1R10, PPP1R11, PPP1R12A, PPP1R12B, PPP1R12C, PPP1R13B, PPP1R13B-DT, PPP1R13L, PPP1R14A, PPP1R14B, PPP1R14B-AS1, PPP1R15A, PPP1R15B, PPP1R16A, PPP1R18, PPP1R2, PPP1R21, PPP1R26, PPP1R35,
PPP1R35-AS1, PPP1R36, PPP1R37, PPP1R3C, PPP1R3D, PPP1R3E, PPP1R3F, PPP1R7, PPP1R8, PPP1R9B, PPP2CB, PPP2R1A, PPP2R1B, PPP2R2A, PPP2R2C, PPP2R2D, PPP2R3B, PPP2R3C, PPP2R5A, PPP2R5B, PPP2R5C, PPP2R5E, PPP3CA, PPP3CA-DT, PPP3CB,
PPP3CB-AS1, PPP3CC, PPP3R1, PPP4R1, PPP4R2, PPP4R3A, PPP4R3B, PPP4R3B-DT, PPP4R4, PPP5C, PPP5D1P, PPP6C, PPP6R1, PPP6R2, PPP6R3, PPRC1, PPT1, PPT2, PPT2-EGFL8, PPTC7, PPWD1, PQBP1, PRAF2, PRAME, PRAME-AS,
PRANCR, PRC1, PRCC, PRCP, PRDM10, PRDM10-DT, PRDM11, PRDM15, PRDM2, PRDM8, PRDX1, PRDX4, PRDX5, PRDX6, PREB, PRECSIT, PRELID1, PRELID2, PRELID3A, PRELID3B, PRELP, PREPL, PRH1, PRH1-PRR4, PRH2,
PRICKLE1, PRICKLE2, PRICKLE2-DT, PRICKLE3, PRIM1, PRIM2, PRIMA1, PRIMPOL, PRKAA1, PRKAB1, PRKAB1-AS1, PRKAB2, PRKACB, PRKAG1, PRKAG2, PRKAR1A, PRKAR1B, PRKAR2A-AS1, PRKCA, PRKCH, PRKCH-AS1, PRKCI, PRKCQ, PRKCQ-AS1, PRKCSH,
PRKCZ, PRKCZ-DT, PRKD2, PRKD3, PRKD3-DT, PRKDC, PRKG2, PRKN, PRKRA, PRKRIP1, PRKY, PRLR, PRMT1, PRMT2, PRMT2IP, PRMT3, PRMT5, PRMT5-DT, PRMT6, PRMT7, PRMT9, PROCA1, PRODHLP, PROM1, PRORP,
PROSER1, PROSER2-AS1, PROSER3, PROX1, PROX1-AS1, PRP4K, PRPF18, PRPF19, PRPF3, PRPF31, PRPF38A, PRPF38B, PRPF39, PRPF39-DT, PRPF4, PRPF40A, PRPF40B, PRPF6, PRPF8, PRPS1, PRPS2, PRPSAP1, PRPSAP2, PRR11, PRR12,
PRR13, PRR14, PRR14L, PRR15L, PRR3, PRR36, PRR4, PRR5, PRR5-ARHGAP8, PRR5L, PRR7, PRRC1, PRRC2A, PRRC2B, PRRC2C, PRRG2, PRRT1, PRRT2, PRRT3, PRRT3-AS1, PRSS1, PRSS16, PRSS23, PRSS27, PRSS53,
PRSS55, PRTFDC1, PRUNE1, PRUNE2, PRXL2A, PRXL2B, PSAT1, PSCA, PSD, PSEN1, PSEN2, PSENEN, PSIP1, PSKH1, PSMA1, PSMA2, PSMA3, PSMA3-AS1, PSMA4, PSMA5, PSMA6, PSMA7, PSMB1, PSMB10, PSMB3,
PSMB4, PSMB5, PSMB6, PSMB7, PSMB8, PSMB9, PSMC1, PSMC1P8, PSMC2, PSMC3, PSMC3IP, PSMC4, PSMC5, PSMC6, PSMD1, PSMD10, PSMD11, PSMD12, PSMD13, PSMD14, PSMD14-DT, PSMD2, PSMD3, PSMD4, PSMD5,
PSMD6, PSMD7, PSMD7-DT, PSMD8, PSMD9, PSME1, PSME2, PSME3, PSME3IP1, PSME4, PSMF1, PSMG1, PSMG2, PSMG3, PSMG3-AS1, PSMG4, PSPC1, PSPH, PSRC1, PSTK, PTAR1, PTBP1, PTBP2, PTBP3, PTCD1,
PTCD2, PTCD3, PTCH1, PTCH2, PTDSS1, PTDSS2, PTEN, PTENP1, PTENP1-AS, PTGER4, PTGES2, PTGES2-DT, PTGES3, PTGES3L, PTGES3L-AARSD1, PTGR1, PTGR2, PTGR3, PTK2, PTK2B, PTK6, PTK7, PTMA, PTMS, PTOV1,
PTOV1-AS1, PTP4A1, PTP4A2, PTPA, PTPMT1, PTPN1, PTPN11, PTPN12, PTPN18, PTPN2, PTPN21, PTPN23-DT, PTPN4, PTPN6, PTPN7, PTPN9, PTPRA, PTPRD, PTPRD-AS1, PTPRG, PTPRG-AS1, PTPRK, PTPRM, PTPRS, PTPRU,
PTPRZ1, PTRH2, PTRHD1, PTTG1, PTTG1IP, PUF60, PUM1, PUM2, PUM3, PURA, PURB, PURG, PUS1, PUS10, PUS3, PUS7, PUS7L, PUSL1, PVALEF, PVT1, PWP1, PWWP2A, PWWP3A, PXMP2, PXMP4,
PXN, PXN-AS1, PXT1, PYCARD, PYCR1, PYCR2, PYCR3, PYGO2, PYM1, PYROXD1, PYROXD2, PYURF, PYY, QARS1, QDPR, QKI, QNG1, QPCTL, QRFPR, QRICH1, QRSL1, QSER1, QSOX1, QSOX2, QTGAL,
QTMAN, QTRT1, QTRT2, R3HCC1, R3HCC1L, R3HDM1, R3HDM2, R3HDM2-DT, RAB10, RAB11A, RAB11AP1, RAB11B, RAB11B-AS1, RAB11FIP1, RAB11FIP2, RAB11FIP3, RAB11FIP4, RAB11FIP5, RAB14, RAB15, RAB18, RAB1A, RAB1B, RAB21, RAB24,
RAB25, RAB26, RAB27A, RAB28, RAB29, RAB2A, RAB2B, RAB30, RAB30-DT, RAB33A, RAB33B, RAB33B-AS1, RAB34, RAB35, RAB35-AS1, RAB39A, RAB3D, RAB3GAP2, RAB3IP, RAB3IP-DT, RAB40B, RAB40C, RAB4B, RAB5A, RAB5C,
RAB5IF, RAB6A, RAB7A, RAB8A, RAB8B, RAB9A, RAB9B, RABAC1, RABEP1, RABEP2, RABEPK, RABGAP1, RABGAP1L, RABGAP1L-DT, RABGEF1, RABGGTA, RABGGTB, RABIF, RABL2A, RABL2B, RABL3, RABL6, RAC1, RAC3, RACGAP1,
RACK1, RAD1, RAD17, RAD18, RAD21, RAD21-AS1, RAD23A, RAD23B, RAD50, RAD51, RAD51-AS1, RAD51AP1, RAD51B, RAD51C, RAD51D, RAD52, RAD54B, RAD54L, RAD9A, RAD9B, RADIL, RAE1, RAF1, RAG1, RAI1,
RAI2, RALA, RALBP1, RALGAPA2, RALGAPB, RALGDS, RALGPS1, RALY, RALYL, RAMAC, RAN, RANBP1, RANBP10, RANBP17, RANBP2, RANBP3, RANBP3-DT, RANBP6, RANBP9, RANGAP1, RANGRF, RAP1B, RAP1GAP, RAP1GAP2, RAP2A,
RAP2B, RAP2C-AS1, RAPGEF3, RAPGEF4, RAPGEF4-AS1, RAPGEF5, RAPGEF6, RAPGEFL1, RAPH1, RARA, RARB, RARS1, RARS2, RASA1, RASA2, RASA4, RASAL1, RASAL2, RASAL2-AS1, RASD2, RASEF, RASGEF1B, RASGRF1, RASGRP1, RASL10B,
RASL11A, RASL11B, RASSF1-AS1, RASSF4, RASSF7, RAVER1, RAVER2, RB1, RB1-DT, RB1CC1, RBAK, RBAK-RBAKDN, RBBP4, RBBP5, RBBP6, RBBP7, RBBP8, RBBP9, RBCK1, RBFA, RBFOX1, RBFOX2, RBIS, RBKS, RBL1,
RBL2, RBM10, RBM12, RBM12B, RBM12B-AS1, RBM12B-DT, RBM14, RBM14-RBM4, RBM15, RBM15-AS1, RBM15B, RBM18, RBM19, RBM22, RBM23, RBM25, RBM26, RBM26-AS1, RBM27, RBM27-POU4F3, RBM28, RBM3, RBM33, RBM33-DT, RBM34,
RBM38, RBM39, RBM4, RBM41, RBM42, RBM43, RBM44, RBM48, RBM4B, RBM5, RBM6, RBM7, RBM8A, RBMS1, RBMS2, RBMS3, RBMX, RBMXL1, RBP7, RBPJ, RBSN, RBX1, RC3H1, RC3H1-DT, RC3H2,
RCAN1, RCAN2, RCAN2-DT, RCBTB1, RCC1, RCC1L, RCC2, RCCD1, RCE1, RCHY1, RCL1, RCN1, RCN2, RCOR1, RCOR2, RCOR3, RDH10, RDH10-AS1, RDH11, RDH13, RDH14, RDM1, RDM1P5, RDX, REC8,
RECQL, RECQL4, RECQL5, REEP1, REEP3, REEP5, REEP6, REG3G, REL, RELA, RELCH, RELL1, RELL2, RELN, RELT, REM2, REPIN1, REPS1, REPS2, RER1, RERE, RERG, RESF1, RETNLB, RETREG1-AS1,
RETREG2, REV1, REV3L, REX1BD, REXO1, REXO2, REXO4, REXO5, RF02164, RFC1, RFC2, RFC3, RFC4, RFC5, RFESD, RFK, RFNG, RFPL2, RFT1, RFWD3, RFX1, RFX2, RFX3, RFX5, RFX5-AS1,
RFX7, RFXANK, RFXAP, RGCC, RGL1, RGL2, RGL3, RGMB, RGMB-AS1, RGR, RGS10, RGS11, RGS12, RGS14, RGS16, RGS19, RGS2, RGS20, RGS3, RGS5, RGS7, RGS9BP, RHBDD1, RHBDD2, RHBDD3,
RHBDF1, RHBDF2, RHCE, RHCG, RHEB, RHEBL1, RHNO1, RHOA, RHOB, RHOBTB3, RHOC, RHOF, RHOG, RHOQ, RHOQ-AS1, RHOT1, RHOV, RHPN1-AS1, RIBC1, RIC1, RIC3, RIC3-DT, RIC8A, RIC8B, RICTOR,
RIDA, RIF1, RIGI, RILP, RIMKLB, RIMOC1, RIMS1, RIMS2, RIN1, RING1, RINL, RINT1, RIOK1, RIOK2, RIOK3, RIOX1, RIOX2, RIPK2, RIPK4, RIPOR1, RIPOR2, RIT1, RITA1, RLF, RLIG1,
RLIM, RMC1, RMDN1, RMDN3, RMI1, RMI2, RMND1, RMND5B, RMP24, RMP64, RN7SK, RN7SKP114, RN7SKP122, RN7SKP143, RN7SKP16, RN7SKP161, RN7SKP169, RN7SKP175, RN7SKP179, RN7SKP242, RN7SKP276, RN7SL1, RN7SL147P, RN7SL2, RN7SL209P,
RN7SL288P, RN7SL3, RN7SL37P, RN7SL424P, RN7SL473P, RN7SL521P, RN7SL525P, RN7SL657P, RN7SL688P, RN7SL774P, RN7SL807P, RN7SL815P, RN7SL832P, RN7SL868P, RNA5SP146, RNA5SP155, RNA5SP202, RNA5SP21, RNA5SP238, RNA5SP283, RNA5SP286, RNA5SP432, RNA5SP435, RNA5SP49, RNA5SP52,
RNA5SP85, RNA5SP92, RNASE11, RNASE4, RNASEH1, RNASEH1-DT, RNASEH2A, RNASEH2B, RNASEH2C, RNASEK, RNASEK-C17orf49, RNASET2, RND2, RND3, RNF103, RNF103-CHMP3, RNF11, RNF111, RNF113A, RNF114, RNF115, RNF121, RNF122, RNF123, RNF126,
RNF13, RNF130, RNF135, RNF138, RNF139, RNF139-DT, RNF14, RNF141, RNF145, RNF149, RNF152, RNF157, RNF157-AS1, RNF166, RNF167, RNF168, RNF169, RNF170, RNF182, RNF183, RNF187, RNF19A, RNF19B, RNF2, RNF20,
RNF207, RNF212, RNF213, RNF213-AS1, RNF214, RNF215, RNF216, RNF216P1, RNF220, RNF227, RNF24, RNF25, RNF31, RNF32, RNF32-DT, RNF34, RNF38, RNF4, RNF40, RNF43, RNF44, RNF5, RNF6, RNF7, RNF8,
RNFT1-DT, RNFT2, RNGTT, RNH1, RNMT, RNPC3, RNPC3-DT, RNPEP, RNPS1, RNU1-1, RNU1-108P, RNU1-123P, RNU1-63P, RNU105C, RNU11, RNU12, RNU2-17P, RNU2-2, RNU2-37P, RNU2-47P, RNU2-4P, RNU2-63P, RNU4-1, RNU4-2, RNU4ATAC,
RNU5A-1, RNU5B-1, RNU5E-1, RNU5F-1, RNU6-1, RNU6-100P, RNU6-1105P, RNU6-1160P, RNU6-1276P, RNU6-139P, RNU6-143P, RNU6-2, RNU6-346P, RNU6-362P, RNU6-384P, RNU6-461P, RNU6-519P, RNU6-601P, RNU6-675P, RNU6-7, RNU6-778P, RNU6-8, RNU6-801P, RNU6-881P, RNU6-890P,
RNU6-9, RNU6-925P, RNU6-92P, RNU6ATAC, RNU7-130P, RNU7-160P, RNU7-27P, RNU7-28P, RNU7-70P, RNVU1-14, RNVU1-15, RNVU1-26, RNVU1-28, RNVU1-31, RNVU1-6, RO60, ROBO1, ROBO2, ROBO3, ROCK1P1, ROCK2, ROGDI, ROM1, ROMO1, RORA-AS1,
RORB, RORC, RP2, RP9, RP9P, RPA1, RPA2, RPA3, RPAIN, RPAP1, RPAP2, RPAP3, RPE, RPF1, RPF2, RPGR, RPGRIP1L, RPIA, RPL10, RPL10A, RPL11, RPL12, RPL12P46, RPL13, RPL13A,
RPL13P5, RPL14, RPL15, RPL17, RPL17-C18orf32, RPL17P1, RPL18, RPL18A, RPL19, RPL21, RPL21P25, RPL21P49, RPL22, RPL22L1, RPL23, RPL23A, RPL23AP3, RPL23AP5, RPL23AP7, RPL23AP79, RPL23AP82, RPL24, RPL26, RPL26L1, RPL26L1-AS1,
RPL27, RPL27A, RPL28, RPL29, RPL3, RPL30, RPL30P9, RPL31, RPL31P23, RPL32, RPL34, RPL34-DT, RPL35, RPL35A, RPL36, RPL36A, RPL36A-HNRNPH2, RPL36AL, RPL37, RPL37A, RPL37A-DT, RPL37P12, RPL38, RPL39, RPL4,
RPL41, RPL5, RPL6, RPL6P11, RPL7, RPL7A, RPL7AP47, RPL7L1, RPL7P16, RPL7P22, RPL7P39, RPL8, RPL9, RPLP0, RPLP0P2, RPLP1, RPLP2, RPN1, RPN2, RPP14, RPP21, RPP25, RPP25L, RPP30, RPP38,
RPP38-DT, RPP40, RPPH1, RPRD1A, RPRD1B, RPRD2, RPS10, RPS10-NUDT3, RPS11, RPS12, RPS13, RPS14, RPS15, RPS15A, RPS16, RPS17, RPS18, RPS19, RPS19BP1, RPS2, RPS20, RPS21, RPS21-DT, RPS21P7, RPS23,
RPS24, RPS25, RPS26, RPS27, RPS27A, RPS27AP4, RPS27L, RPS28, RPS29, RPS2P6, RPS3, RPS3A, RPS3AP26, RPS4X, RPS4XP15, RPS4XP20, RPS5, RPS6, RPS6KA1, RPS6KA3, RPS6KA4, RPS6KA5, RPS6KA6, RPS6KB1, RPS6KB2,
RPS6KC1, RPS6KL1, RPS6P3, RPS7, RPS8, RPS9, RPSA, RPSAP31, RPTOR, RPUSD1, RPUSD2, RPUSD3, RPUSD4, RRAGA, RRAGB, RRAGC, RRAGC-DT, RRAGD, RRBP1, RREB1, RRM1, RRM2, RRM2B, RRN3, RRN3P1,
RRN3P4, RRP1, RRP12, RRP15, RRP1B, RRP7BP, RRP8, RRP9, RRS1, RRS1-DT, RSAD1, RSAD2, RSBN1, RSBN1L, RSF1, RSL1D1, RSL24D1, RSPH14, RSPH3, RSPRY1, RSRC1, RSRC2, RSRP1, RSU1, RTCA,
RTEL1, RTEL1-TNFRSF6B, RTF2, RTKN2, RTL10, RTL5, RTL6, RTL8A, RTL8B, RTL8C, RTN1, RTN2, RTN3, RTN4, RTN4IP1, RTN4R, RTP5, RTRAF, RTTN, RUBCN, RUBCNL, RUFY1, RUFY2, RUFY3, RUNDC1,
RUNDC3A, RUNX1T1, RUSC1, RUSC1-AS1, RUSC2, RUSF1, RUSF1-DT, RUVBL1, RUVBL1-AS1, RUVBL2, RWDD1, RWDD2A, RWDD2B, RWDD4, RXFP3, RXRA, RYK, RYR2, S100P, S100PBP, S100Z, S1PR2, SAAL1, SAC3D1, SACK1D,
SACM1L, SAE1, SAFB, SAFB2, SALL2, SAMD10, SAMD11, SAMD13, SAMD14, SAMD15, SAMD4B, SAMD8, SAMM50, SAMTOR, SANBR, SAP130, SAP30, SAP30-DT, SAP30BP, SAP30L, SAP30L-AS1, SAPCD2, SAR1A, SAR1B, SARAF,
SARM1, SARNP, SARS2, SART1, SART3, SASS6, SAT2, SATB1, SATB2, SAV1, SAXO1, SAXO2, SAXO4, SAXO5, SAYSD1, SBDS, SBDSP1, SBF1, SBK1, SBNO1, SBNO1-AS1, SBNO2, SC5D, SCAANT1, SCAF1,
SCAF11, SCAF4, SCAF8, SCAI, SCAMP1, SCAMP1-AS1, SCAMP2, SCAMP3, SCAMP4, SCAMP5, SCAND1, SCAP, SCAPER, SCARB1, SCARB2, SCARNA13, SCARNA16, SCARNA17, SCARNA2, SCCPDH, SCD, SCD5, SCFD1, SCFD2, SCG3,
SCG5, SCGB1D2, SCGB2A1, SCHIP1, SCLT1, SCLY, SCMH1, SCMH1-DT, SCML1, SCML2, SCN1B, SCN2A, SCN3B, SCN4B, SCN8A, SCNN1A, SCNN1G, SCO1, SCO2, SCOC, SCP2, SCPEP1, SCRIB, SCRN2, SCRN3,
SCRT1, SCRT2, SCX, SCYL1, SCYL2, SCYL3, SDAD1, SDAD1P1, SDC1, SDC3, SDC4, SDCBP, SDCBP2-AS1, SDCCAG8, SDE2, SDF2, SDHA, SDHAF2, SDHAF3, SDHAP2, SDHAP3, SDHB, SDHD, SDK1, SDK2,
SDR39U1, SDSL, SEC11A, SEC11C, SEC13, SEC14L1, SEC14L2, SEC16A, SEC1P, SEC22A, SEC22B, SEC22C, SEC23A, SEC23A-AS1, SEC23B, SEC23IP, SEC24A, SEC24B, SEC24B-AS1, SEC24C, SEC31A, SEC61A1, SEC61A2, SEC61B, SEC61G,
SEC61G-DT, SEC62, SEC63, SECISBP2, SECISBP2L, SECTM1, SEH1L, SEL1L, SEL1L3, SELENOF, SELENOH, SELENOK, SELENOO, SELENOOLP, SELENOP, SELENOS, SELENOW, SELP, SEM1, SEMA3A, SEMA3B, SEMA3F, SEMA4B, SEMA4C, SEMA4D,
SEMA4F, SEMA5A-AS1, SEMA6A, SEMA6A-AS2, SEMA6C, SEMA6D, SENP1, SENP2, SENP3, SENP6, SENP8, SEPHS1, SEPSECS, SEPTIN1, SEPTIN11, SEPTIN2, SEPTIN3, SEPTIN5, SEPTIN7, SEPTIN7-DT, SEPTIN7P13, SEPTIN7P2, SEPTIN7P9, SEPTIN9, SERAC1,
SERBP1, SERF2, SERGEF, SERHL, SERINC1, SERINC3, SERINC4, SERP1, SERPINA11, SERPINB6, SERPINF1, SERPINI1, SERTAD2, SERTAD3, SERTAD3-AS1, SERTAD4, SESN1, SESN2, SET, SETBP1, SETD1A, SETD2, SETD3, SETD4, SETD5,
SETD6, SETD9, SETDB1, SETDB2, SETMAR, SETX, SEZ6, SEZ6L2, SF1, SF3A1, SF3A2, SF3A3, SF3B1, SF3B2, SF3B3, SF3B4, SF3B5, SF3B6, SFI1, SFMBT1, SFPQ, SFR1, SFSWAP, SFT2D1, SFT2D2,
SFT2D3, SFXN2, SFXN3, SFXN4, SFXN5, SGCE, SGF29, SGK1, SGK3, SGMS1, SGO1, SGO2, SGPL1, SGPP1, SGSH, SGSM2, SGTA, SGTB, SH2B1, SH2B2, SH2B3, SH2D2A, SH2D3A, SH2D3C, SH2D5,
SH2D6, SH3BGR, SH3BGRL, SH3BGRL2, SH3BGRL3, SH3BP1, SH3BP2, SH3BP5L, SH3GL1, SH3GL2, SH3GL3, SH3GLB1, SH3GLB2, SH3PXD2B, SH3RF1, SH3RF2, SH3TC1, SH3YL1, SHARPIN, SHB, SHBG, SHC1, SHC2, SHC4, SHCBP1
